LIM domain binding (GO:0030274)
Homo sapiens, miEAA, GO Annotations indirect mature

microRNAs (164):
hsa-let-7b-5p, hsa-miR-1-3p, hsa-miR-101-3p, hsa-miR-1229-5p, hsa-miR-124-3p, hsa-miR-1250-3p, hsa-miR-1268a, hsa-miR-1268b, hsa-miR-1273h-5p, hsa-miR-1275, hsa-miR-1296-3p, hsa-miR-1343-5p, hsa-miR-1827, hsa-miR-186-5p, hsa-miR-1909-3p, hsa-miR-193a-3p, hsa-miR-193b-3p, hsa-miR-197-5p, hsa-miR-1972, hsa-miR-198, hsa-miR-214-3p, hsa-miR-215-3p, hsa-miR-218-5p, hsa-miR-222-3p, hsa-miR-24-3p,
hsa-miR-25-3p, hsa-miR-2681-5p, hsa-miR-26a-5p, hsa-miR-26b-5p, hsa-miR-30b-3p, hsa-miR-30c-1-3p, hsa-miR-30c-2-3p, hsa-miR-3115, hsa-miR-3122, hsa-miR-3123, hsa-miR-3132, hsa-miR-3144-5p, hsa-miR-3150a-3p, hsa-miR-3169, hsa-miR-3175, hsa-miR-3191-3p, hsa-miR-340-3p, hsa-miR-34a-5p, hsa-miR-3613-3p, hsa-miR-3616-3p, hsa-miR-3619-5p, hsa-miR-3682-5p, hsa-miR-3689a-3p, hsa-miR-3689b-3p, hsa-miR-3689c,
hsa-miR-371a-5p, hsa-miR-371b-5p, hsa-miR-372-5p, hsa-miR-373-5p, hsa-miR-383-3p, hsa-miR-3910, hsa-miR-3913-5p, hsa-miR-3919, hsa-miR-4259, hsa-miR-4266, hsa-miR-4271, hsa-miR-4282, hsa-miR-4284, hsa-miR-4293, hsa-miR-4300, hsa-miR-4425, hsa-miR-4436b-3p, hsa-miR-4447, hsa-miR-4472, hsa-miR-4481, hsa-miR-450a-1-3p, hsa-miR-450b-3p, hsa-miR-4515, hsa-miR-4525, hsa-miR-4632-5p,
hsa-miR-4649-3p, hsa-miR-4651, hsa-miR-4652-5p, hsa-miR-4662a-3p, hsa-miR-4665-5p, hsa-miR-4668-5p, hsa-miR-4695-5p, hsa-miR-4723-5p, hsa-miR-4725-3p, hsa-miR-4731-5p, hsa-miR-4745-5p, hsa-miR-4779, hsa-miR-4793-5p, hsa-miR-484, hsa-miR-491-5p, hsa-miR-501-5p, hsa-miR-5010-5p, hsa-miR-5089-5p, hsa-miR-5187-5p, hsa-miR-5196-3p, hsa-miR-520a-5p, hsa-miR-525-5p, hsa-miR-544b, hsa-miR-548an, hsa-miR-5591-5p,
hsa-miR-561-5p, hsa-miR-5698, hsa-miR-582-5p, hsa-miR-6077, hsa-miR-608, hsa-miR-6090, hsa-miR-616-5p, hsa-miR-625-5p, hsa-miR-637, hsa-miR-6504-3p, hsa-miR-6510-5p, hsa-miR-6513-5p, hsa-miR-6722-3p, hsa-miR-6726-5p, hsa-miR-6728-5p, hsa-miR-6735-5p, hsa-miR-6751-5p, hsa-miR-6752-5p, hsa-miR-6753-3p, hsa-miR-6756-5p, hsa-miR-6758-5p, hsa-miR-6763-5p, hsa-miR-6766-5p, hsa-miR-6769a-3p, hsa-miR-6773-3p,
hsa-miR-6779-5p, hsa-miR-6780a-5p, hsa-miR-6780b-5p, hsa-miR-6782-5p, hsa-miR-6788-5p, hsa-miR-6803-5p, hsa-miR-6808-5p, hsa-miR-6810-5p, hsa-miR-6821-5p, hsa-miR-6825-5p, hsa-miR-6827-3p, hsa-miR-6827-5p, hsa-miR-6830-5p, hsa-miR-6835-5p, hsa-miR-6842-5p, hsa-miR-6856-5p, hsa-miR-6870-5p, hsa-miR-6873-5p, hsa-miR-6879-5p, hsa-miR-6893-5p, hsa-miR-7107-3p, hsa-miR-7110-5p, hsa-miR-7111-5p, hsa-miR-7154-3p, hsa-miR-760,
hsa-miR-761, hsa-miR-769-3p, hsa-miR-7843-5p, hsa-miR-7977, hsa-miR-8080, hsa-miR-887-5p, hsa-miR-920, hsa-miR-92a-2-5p, hsa-miR-92a-3p, hsa-miR-92b-3p, hsa-miR-939-5p, hsa-miR-940, hsa-miR-9500, hsa-miR-98-5p
